nuclear microtubule
Rattus norvegicus, Gene Ontology annotations

Any microtubule in the nucleus of a cell.

Identifier: GO:0005880
Parent terms: is a microtubule; part of nucleus
Aspect: cellular component
Evidence codes: IBA biological aspect of ancestor

Genes annotated directly (1):
- Haus8 (HAUS augmin-like complex, subunit 8): is active in, IBA
